CALML3-AS1
Homo sapiens, Enrichr library lncHUB lncRNA Co-Expression

Set type: genes whose expression correlates most with the named gene across public RNA-seq samples
Resource: https://amp.pharm.mssm.edu/lnchub/

Genes (100):
ADGRF4, ALG1L1P, ANXA8, ANXA8L1, BICD2, CALML3, CAPNS2, CCL25, CENPP, CERS3, CLCA2, CLTB, CRYBG2, CSTA, CSTB, CTNNBIP1, DEF6, DENND2C, DGKA, DSC2, DSC3, DSG3, DUSP7, FABP5, FAM240C,
FAT2, FOXN1, GJB2, GJB3, GJB5, GJB6, GLTP, GNA15, GPR87, GSDMC, HCAR2, HES2, HRAS, HSPB1, IL20RB, INKA1, IPPK, IVL, KCNK7, KLC3, KRT14, KRT16, KRT3, KRT32, KRT5,
KRT6A, KRT6B, KRT6C, KRT75, LAD1, LGALS7, LGALS7B, LTB4R, LTB4R2, LY6D, LYLDT1, LYPD3, MICALL1, NECTIN1, NIPAL4, NTF4, PARD6G, PERP, PGLYRP3, PITX1, PKP1, PKP3, PSMB11, RAET1L, REEP4,
RHOV, S100A14, S100A16, S100A2, S100A8, S100A9, S1PR5, SACK1C, SACK1G, SBSN, SERPINB5, SFN, SOX15, SPRR1A, SPRR1B, SPRR2A, TMEM40, TMPRSS11D, TP53AIP1, TRIM29, TRIM7, TUBA4A, UBAC1, USH1G, ZNF750
